microRNA set: GO0035456 response to interferon beta
Species: Homo sapiens
Database: miEAA, miRWalk GO mature

microRNAs (8):
hsa-miR-10a-5p hsa-miR-130a-3p hsa-miR-132-3p hsa-miR-146a-5p hsa-miR-18a-3p hsa-miR-26b-5p hsa-miR-335-5p hsa-miR-99a-5p
